# mirror movements 4

Organism: Homo sapiens
Source: Alliance of Genome Resources disease annotations
Evidence codes: IAGP association of genotype and phenotype

A congenital mirror movement disorder that has material basis in heterozygous mutation in the NTN1 gene on chromosome 17p13.

Associated genes (1):
- NTN1 (netrin 1): implicated, IAGP

Identifier: DOID:0070638
Synonyms: MRMV4
Parent terms: is a autosomal dominant disease; is a congenital mirror movement disorder; is a Dyskinesias
